Organism: Homo sapiens
Source: miEAA, NPInter mature

microRNAs (32):
- hsa-miR-583
- hsa-miR-301a-3p
- hsa-miR-200a-3p
- hsa-miR-1284
- hsa-miR-34c-3p
- hsa-miR-142-3p
- hsa-miR-1256
- hsa-miR-301b-3p
- hsa-miR-4317
- hsa-miR-449a
- hsa-miR-519b-3p
- hsa-miR-34b-3p
- hsa-miR-1202
- hsa-miR-615-3p
- hsa-miR-616-3p
- hsa-miR-449b-3p
- hsa-miR-589-3p
- hsa-miR-3123
- hsa-miR-646
- hsa-miR-1276
- hsa-miR-146b-3p
- hsa-miR-4311
- hsa-miR-495-3p
- hsa-miR-519c-3p
- hsa-miR-148b-3p
- hsa-miR-34a-3p
- hsa-miR-519a-3p
- hsa-miR-340-3p
- hsa-miR-146a-3p
- hsa-miR-373-3p
- hsa-miR-141-3p
- hsa-miR-449c-3p

microRNA set: SVIL
